Organism: Homo sapiens
Source: ChIP-Atlas target genes
Method: ChIP-seq peaks within 1 kb of the transcription start site, averaged over public experiments; at most 1,000 genes are listed

Genes ranked by mean peak score (1000):
KAT2B, CNN2, MACROD1, WDR25, WARS1, ZC3H14, FAAP24, CEP89, TAF6, CNPY4, C19orf25, RPL36, NRXN3, LOC390877, GTF2F1, SLC35E2B, VPS35L, RNF32, MAP1S, CASTOR2, BSN, CAD, ABCA7, PRKAR2B, RABEPK,
SPDYE14, SPDYE10, FSD1, SLC35E1, CAPS2, LRRC25, LRP8, ISYNA1, CGB8, CYGB, LIN52, ALDH6A1, CPLX2, SNAP23, ESCO1, GRIN3B, CREB5, TARBP2, SPC24, DEGS2, SLC35E2A, RDH13, UTP15, ANKRA2, LRG1,
AKT1, OCEL1, ADCY1, ARNT, RAX2, TBXA2R, TPST2, MEF2B, TXN2, UTP14A, HEMK2, MRPL34, ABHD8, GDF15, MATCAP1, CGB5, TENT4B, CNNM1, UBA2, KIF22, GNAQ, ECE1, GOLGA5, ARL6IP4, C3,
TMEM200C, HEATR3, PIK3R1, BRD10, PGBD2, STX7, TMC7, FARP2, NPAS4, NDUFV2, AMN, FAM86B1, RPS6KC1, NELFB, FBN3, AZIN2, POLN, HAUS3, STAMBPL1, TBX3, FAM168A, ZBTB45, KCTD12, ZNF32, ZNF790,
ZNF345, SELENOS, BCL7B, ALG8, ADD1, MSMO1, PRRT4, RMND5B, COLEC11, AFAP1L2, SRPK1, IMPDH1, HPRT1, FOXO3, PHOSPHO1, SLK, VSNL1, PTPN2, CTH, PSD, FBXL15, UBE3C, ZSCAN30, COX14, SRPK2,
HTR5A, MST1, DHRS13, UCP2, ARIH1, PLPPR3, PARVG, GPR108, TES, ZDHHC12, GLS2, CGB3, NHERF1, NDUFV3, P4HB, DPF1, RPL36AL, MGAT2, SLC30A1, ZFAND2A, SPOP, DDX5, FAM110B, CTSD, BCL2L13,
SORT1, YWHAQ, MYG1, LOC101928841, RB1, CCDC117, IQSEC1, DOC2A, LRRC43, PCID2, CUL4A, ZDHHC21, AP1S2, SIAH1, SDCCAG8, CEP170, SERPINB1, ATPAF1, WDR74, AP3D1, INPP4A, IL4R, TBX1, PDZD8, ZSWIM7,
TTC19, COX19, NACA, ZBTB11, GTF2IRD2B, BMAL1, PHLPP2, SLC48A1, PPAT, PAICS, SNAP25, UCKL1, MIEF1, USE1, KDM4B, IL1R1, MIER1, SDR39U1, ANAPC11, ALYREF, TSPAN10, NPLOC4, MTRNR2L2, LLGL1, CANX,
TBC1D17, AKT1S1, PLEK2, IQSEC3, FGF1, ZC3H6, DAB1, DNAH1, DESI2, C7orf25, PARM1, NCAM2, XKR6, XKR7, PTPRK, CCNT1, TTYH2, LIX1L, PHF21B, KIF1B, NCOR1, DNM1L, DNAI4, LSG1, GLIPR2,
IL17RC, AK5, PDE4A, MAP3K15, UBE2N, NGLY1, ASXL3, CYB5R3, E2F8, GIPR, PET117, KAT14, TOMM40, COL19A1, FAM199X, RNF24, ARID4A, NASP, TPCN2, IL15RA, TMEM198, CHPF, ZNF576, IRGQ, DPYSL2,
LANCL2, CAMTA1, GORASP2, ATP5MC3, VPS13C, FGGY, ZNF22, RHPN1, LARP1B, PRKACB, IFT140, CRAMP1, SMPDL3A, SUMO2, PRXL2A, GNG7, LCORL, BECN1, USP31, RAB37, LRRC37A3, CHST12, KMT2D, RNF216, RRP9,
H4C5, UBTD2, PRKAG2, AKT3, TAP2, GTPBP3, HAPSTR1, SLC30A6, RHOU, RBM43, SS18, BRPF3, ZNF383, SRXN1, LZTS2, SSNA1, ANAPC2, NAT14, DRC8, ZSCAN25, PGP, NBPF1, TSC2, NTHL1, CHD1,
ZNF398, PPP5D1P, CALM3, TMEM258, FEN1, FAM53A, LRP11, GADD45A, SACK1B, ANKMY1, TESC, MKRN2OS, LEMD2, MPND, TPD52L2, VPS37D, USP28, AKR1E2, PANK4, FAM193A, ATP9B, TMEM145, THEM6, SNX19, GSPT1,
SQSTM1, MGAT4B, ZNF777, CYB5R4, TUBB3, TUBB6, SCMH1, EHD4, ST6GALNAC6, PAXBP1, TBC1D14, TRRAP, CXXC1, IRF2, CDK19, AMD1, DTWD2, CLCC1, ZMYND15, UBR2, SLC9D1, DCUN1D2, CXCL16, ADAM22, SCAF8,
WASHC4, TMED8, SAMD15, PPP1R13L, HHIPL1, SH3BP2, DIS3L, MCOLN1, COXFA4, TMEM50B, GNB1, MTRNR2L8, SHOX2, FEM1A, NUP35, DUSP8, POLR2G, VPS16, PCED1A, PDE1C, PWP2, LOC102724159, TSSC4, ANKRD17, UBXN2A,
ZNF786, SAMD9L, RNF215, PMS2, CABIN1, AIMP2, AGTPBP1, EIF4H, LEPROTL1, CAND1, VANGL1, PPP4R3A, NAPEPLD, PRDM2, CDR2, THNSL1, TERF2, RASGEF1A, RNF130, AP3S2, ZNF362, SNF8, SLC39A3, SUMO3, PFN2,
HECTD4, DOCK3, SRRM3, COPS8, RHBDF1, MAPK8IP3, TKFC, ING5, DDB1, HDDC2, LPCAT3, UBALD2, CLDND1, LSM6, PAPLN, ZFP1, DYNC2I2, ABHD6, NCOA5, BOD1, GSTP1, FGFR1, SRRM2, CTDP1, HEXB,
CASC3, KICS2, TMEM71, PHF20L1, IFRD2, CCDC124, SESTD1, FBLN2, PDSS1, PUM1, TBL1X, RABEP1, CORO2A, DGKE, C17orf67, DLGAP4, ZNHIT1, TYSND1, PLOD3, BZW2, NUDT18, GXYLT1, ASH1L, TRIM47, SYNM,
KCTD18, TCL1B, HSH2D, PRDM11, CHD1L, EFR3B, ZBTB14, CPOX, SMARCD2, CTBP1, RAB33B, MKRN1, ACOT7, CHGB, ZMYM6, SHLD2, PRC1, KCNK2, IGFBP7, GLUD1, ERVMER34-1, KIF3B, KIF27, CARD19, C8orf82,
SFXN1, NCOA7, G3BP2, CCDC88A, TMEM185B, GAA, HOMER1, PDXDC1, ZBTB2, NRF1, NHSL1, TXNDC16, GPR137C, TATDN2, SLC44A1, MYH10, RAB11B, LAMP1, EDEM1, ZNF518B, ABCC4, TDP1, RABGAP1L, RB1CC1, ALG6,
PLEKHF2, GNB2, SGPP1, ZNF236, FBXO31, FUOM, SLC12A4, FOXN3, RNF220, FNDC3A, GTF2F2, ANKS6, SUZ12, SPAG9, VPS36, USP13, SDK1, FRS2, ATOSA, NSFL1C, NPTN, MDGA1, FCHSD2, FBXW11, SLC4A2,
RAD23B, EIF2AK1, ZNF853, UBE2H, PIGW, MYO19, L3MBTL1, GALM, TGFBR2, ELAC1, PROSER1, NHLRC3, ALAS1, TOP2B, GALNT18, AURKAIP1, JPT1, GALNT11, FLYWCH1, P2RX6, LRRC24, PNPLA6, HUS1, EPB41, TMEM86A,
TTC32, CDIP1, ATRN, MAPT, GRN, ZNF335, MAPK8IP2, CREM, EP400, LRP12, C3AR1, MGAT4A, NR3C1, MAP4K2, PIGU, ARCN1, WWC2, TDRD7, KCNMB4, HINT1, ZNF609, ZFP69, TMEM181, RPS29, YEATS2,
IL17RA, YES1, SLC35A4, SIRT4, APBB3, SYS1, NFASC, MACROH2A1, LRRC8D, CSNK1G3, POMZP3, TMEM245, SCRIB, DYNC2I1, HEY1, DRAM1, RAP2B, MROH2B, DNMT3A, CTBS, CALM1, STK25, LONRF1, FOXO6, KCNH1,
TSR3, GNPTG, TRMO, SART1, POGK, TMEM35B, RASSF4, OTX1, JUP, SMIM30, AP3M2, ABCF2, CHAMP1, DENND1B, TEAD4, WTAP, SOD2, SLTM, RRM1, ARID1A, ACOT6, KDM3A, HLX, DYNLT2B, AIFM2,
TARBP1, ANKH, MICAL3, CNOT1, FZD1, CHRDL2, TARS3, BSPRY, TCF12, PRPSAP1, PEX7, HDAC7, CIB2, RALGDS, P3H4, FAAP20, BAZ1B, GEMIN4, ATP2A3, PCBP4, KMT5B, C1orf174, B3GAT3, ESYT2, MAP1LC3B,
TP53BP2, VDAC1, SSUH2, RNF126, ZNF12, EFCAB13, YTHDF3, EXT2, EFCAB11, ATIC, FREM2, CDC34, VPS29, URGCP, RAD9B, GDF11, DOCK6, N4BP1, FAM3C, ADCY5, RASA2, ATL3, RTL8C, RFX1, LMO1,
PPP3CC, NT5C, DZIP1L, NCOA6, NAGPA, GRAMD4, BLOC1S4, SLX4IP, NUF2, F2R, CCZ1B, RGS5, FBXW4, RSAD1, RNPS1, PDP1, GNA12, ARHGAP12, SLC39A13, NOTCH2NLC, IRX3, DCAF5, SMARCB1, AGK, MAPKAPK5,
MATCAP2, NAA60, EGLN1, SMAD5, RAC1, CHD7, BOLA2, TSLIG1, RBBP4, GGA2, ZNF585B, TCF7L2, GNPTAB, DDX23, XTBD1, ATAD2B, ZNF513, PLCB1, FBXL5, PTPRA, SVOP, NDUFS7, BMPR2, TYW2, CLPB,
SMAD3, PC, DTNB, TMEM106B, SEC16A, LPCAT1, CDC42SE2, C9orf163, SLC4A11, FAM163B, ZFAND4, UBASH3B, RORA, TRIM23, TRAPPC13, SPATA17, SHLD3, GPATCH2, TXLNA, SLC22A23, OTULIN, KIF13B, EP300, STX18, SCARB2,
HM13, FAM47E, MTMR10, SEC24C, RASD1, MKRN2, H3-7, CCNI, UVRAG, DOLPP1, CDKL1, CCDC126, PEX3, NUDT8, CHD4, CBFA2T2, ADAT2, POLR2J3, AHCYL2, KCMF1, CRH, ADNP, NLK, NDUFAF6, TMCC1,
KDM7A, C1orf53, GPC1, CHKA, SMURF2, CAPN15, BTBD1, BEST1, ZFAND6, USP14, PITPNB, FBXO6, ABTB2, RBL2, NAA20, ARHGEF7, SUGP2, SECISBP2, PPP2R3B, ERAP1, ARMC6, RC3H2, RBM26, DGCR8, CPEB2,
RNF146, PCBD2, ITSN2, CHRNB2, BMP1, APBB1, USP22, MED13L, L1CAM, KSR1, CPNE4, EPHX1, DENND6A, CARNMT1, VDAC3, MTHFD2L, TCF25, SLX1B, SLX1A, SETX, PTBP1, OST4, MICU2, MAN2A2, ASB1,
KLF7, KDSR, HESX1, APPL1, FAM168B, ZDHHC14, RUFY3, RECQL4, PFDN1, PARVA, LRRC14, ATP13A2, GEMIN7, BRWD1, UGCG, TM6SF1, METTL9, MARCHF4, LPIN2, HMCES, SLX9, TTC3, DRC5, SRF, SPTAN1,
SMAD4, PIGP, H3-3A, DPH7, SLC1A4, PLD3, MIB1, LIMD1, GLRX3, DONSON, C19orf47, NAA25, AMZ2, MIOS, KPNB1, DRC4, ENTPD4, DBNDD1, ABCA3, PIK3CB, LINC02210-CRHR1, COMMD7, AVEN, WIPI2, TRIM65,
PRMT3, EML5, CEP72, C15orf61, SIRT1, ATXN2, REPS1, MPZL3, MIER3, HHAT, CSK, UNK, DUSP2, ATP5F1D, ATG16L2, PARD6B, PAFAH2, GNB5, CD164, ARG2, ZNF280D, MTF2, KANSL1, FN3K, CTXN2,
CNGA4, NUDCD3, MEF2C, MAN1A2, LOC100289561, SNX17, ITPK1, EIF2B4, CCDC71, ALKBH3, H6PD, TM9SF3, SLC38A1, PXK, EIF2AK3, TBCD, RALA, LMBR1, BTBD9, ZNF302, UBE2V2, HMGN2, CEP85L, SMAD1, MARK2,
KLF10, DPY19L3, ARF6, TLE4, NIPSNAP2, NARF, FBXL19, DHX40, NUS1, HGSNAT, CDR2L, TMEM65, KIF2A, CDK6, CCDC92B, ADGRB3, ZER1, TPP2, VPS26A, SLC39A8, SAXO1, RRAGA, INPP5A, B3GALNT2, STT3B,
KLHL20, GGACT, EPS15, SYNJ2, RASA3, ME2, IMPACT, CPNE5, CDKN1B, UBE2L3, TOMM70, N4BP2L1, MSL2, MAP3K20, LNP1, ATOH7, ZNF76, SGK3, CENPV, ANKRD40, ANK1, QKI, CTSO, BOLA2-SMG1P6, SYP,
SLC25A6, SLC71A3P, IBA57, ZNF783, YTHDF2, SOX2, SLC33A1, MMACHC, CCDC163, ZBTB20, WDR37, VIRMA, SNTA1, QSOX1, PRR7, NSD3, MCU, KLHDC2, UBE3A, STAT3, RNF169, RCN2, PDS5A, KMT2C, CNPPD1

Factor: ZFP3 (ZFP3 zinc finger protein)
